tolerance induction dependent upon immune response
Homo sapiens, Gene Ontology annotations

Tolerance induction dependent upon an immune response, typically a response by a mature T or B cell in the periphery resulting tolerance towards an antigen via induction of anergy, cellular deletion, or regulatory T cell activation.

Identifier: GO:0002461
Synonyms: immune response-dependent tolerance induction
Parent terms: is a adaptive immune response based on somatic recombination of immune receptors built from immunoglobulin superfamily domains; is a tolerance induction
Child terms with annotated genes: tolerance induction to nonself antigen (4); peripheral tolerance induction (2)
Aspect: biological process
Evidence codes: IDA direct assay

Genes annotated directly (1):
- PSG9 (pregnancy specific beta-1-glycoprotein 9): involved in, IDA PMID:27389696

Further genes annotated to more specific terms (6):
ZBTB46 PRDM16 ZBTB16 RORC HLA-G AIRE
